extraction of mislocalized protein from mitochondrial outer membrane
Dictyostelium discoideum, Gene Ontology annotations

The removal of a mislocalized protein from the mitochondrial outer membrane.

Identifier: GO:0140570
Synonyms: extraction of mislocalized protein from outer mitochondrion membrane
Parent terms: is a extraction of mislocalized protein from membrane
Aspect: biological process
Evidence codes: IBA biological aspect of ancestor

Genes annotated directly (1):
- DDB_G0276169 (AAA ATPase domain-containing protein): involved in, IBA
